Organism: Rattus norvegicus
Source: Alliance of Genome Resources disease annotations
Evidence codes: IEA electronic annotation

Associated genes (1):
- Nlrp3 (NLR family, pyrin domain containing 3): implicated via orthology, IEA based on NLRP3 (Hsa), Nlrp3 (Mmu)

Disease: familial cold autoinflammatory syndrome 1
A familial cold autoinflammatory syndrome characterized by autosomal dominant inheritance that has material basis in heterozygous mutation in the NLRP gene on chromosome 1q44.
Identifier: DOID:0090062
Synonyms: CAPS1; CRYOPYRIN-ASSOCIATED PERIODIC SYNDROME 1; FCAS1
Parent terms: is a autosomal dominant disease; is a familial cold autoinflammatory syndrome
